Organism: Homo sapiens
Source: DisGeNET, curated associations
Class: Disease or Syndrome

Associated genes (29):
- WT1 (WT1 transcription factor): score 0.34; CTD; 2 papers
- MYCN (MYCN proto-oncogene, bHLH transcription factor): score 0.31; CTD; 1 papers
- TP53 (tumor protein p53): score 0.31; CTD; 1 papers
- BRCA2 (BRCA2 DNA repair associated): score 0.30; CTD; 0 papers
- COL6A3 (collagen type VI alpha 3 chain): score 0.30; CTD; 1 papers
- CTNNB1 (catenin beta 1): score 0.30; CTD; 2 papers
- GPC4 (glypican 4): score 0.30; CTD; 0 papers
- GPC3 (glypican 3): score 0.30; CTD; 0 papers
- IGF2 (insulin like growth factor 2): score 0.30; CTD; 1 papers
- MAX (MYC associated transcriptional regulator X): score 0.30; CTD; 1 papers
- MAP3K4 (mitogen-activated protein kinase kinase kinase 4): score 0.30; CTD; 1 papers
- MLLT1 (MLLT1 super elongation complex subunit): score 0.30; CTD; 1 papers
- NONO (non-POU domain containing octamer binding): score 0.30; CTD; 1 papers
- REST (RE1 silencing transcription factor): score 0.30; CTD; 1 papers
- SIX1 (SIX homeobox 1): score 0.30; CTD; 1 papers
- VHL (von Hippel-Lindau tumor suppressor): score 0.30; CTD; 1 papers
- ARID1A (AT-rich interaction domain 1A): score 0.30; CTD; 1 papers
- TRIP13 (thyroid hormone receptor interactor 13): score 0.30; CTD; 1 papers
- SIX2 (SIX homeobox 2): score 0.30; CTD; 1 papers
- GLIPR1 (GLI pathogenesis related 1): score 0.30; CTD; 1 papers
- DICER1 (dicer 1, ribonuclease III): score 0.30; CTD; 1 papers
- DROSHA (drosha ribonuclease III): score 0.30; CTD; 1 papers
- DGCR8 (DGCR8 microprocessor complex subunit): score 0.30; CTD; 1 papers
- BCOR (BCL6 corepressor): score 0.30; CTD; 1 papers
- XPO5 (exportin 5): score 0.30; CTD; 1 papers
- BCORL1 (BCL6 corepressor like 1): score 0.30; CTD; 1 papers
- AMER1 (APC membrane recruitment protein 1): score 0.30; CTD; 1 papers
- ASXL1 (ASXL transcriptional regulator 1): score 0.30; CTD; 1 papers
- H19 (H19 imprinted maternally expressed transcript): score 0.30; CTD; 0 papers

Disease: Bilateral Wilms Tumor
UMLS: C2930471
